Set: maturation of SSU-rRNA from tricistronic rRNA transcript (SSU-rRNA, 5.8S rRNA, LSU-rRNA) (GO:0000462)
Species: Saccharomyces cerevisiae
Database: YeastEnrichr library GO Biological Process 2018
Set type: genes annotated to a Gene Ontology biological process

Genes (66):
CDC4, RPS20, ENP1, TOM1, RPS18B, RRP5, PRP43, RPS24A, LOC1, MRPS9, ECM16, RPS21B, NOP19, RPS1A, SAS10, RPS13, RIO2, FCF1, UTP20, RPS23B, ROK1, UTP11, RPS0B, MPP10, HCR1,
RPS0A, RPS1B, RPS11A, PWP2, RPS6B, RPS9B, DIP2, RRP3, EFG1, LCP5, UTP22, RPS11B, UTP25, UTP14, ENP2, UTP30, RPS8B, RPS18A, FCF2, RPS24B, RPS9A, SOF1, RRP36, SLX9, FAP7,
FAL1, RPS8A, RPS21A, PNO1, RPS23A, DBP8, UTP18, UTP10, HAS1, UTP23, RIO1, UTP13, UTP15, NOP14, RCL1, NAN1
